# macrophage - Fallopian Tube

Organism: Homo sapiens
Source: Enrichr library HuBMAP ASCTplusB augmented 2022
Set type: marker genes of a cell type
Resource: https://hubmapconsortium.github.io/ccf-asct-reporter/

Genes (102):
ADCYAP1R1 ADH1A ADORA3 ANKRD65 APCDD1 ASGR2 ATG9B ATP8B4 BIN2 C1QA C1QB C1QC C7 CCL4L2 CCR2 CCR5 CD163 CD1C CD2 CD247 CD300A CD300LF CD3E CD48 CD53
CD69 CLEC10A CSF1R CXCR1 CYBB CYP4F12 DCAF12L2 ECM2 FCER1A FCER1G FCGR3A FCGR3B FERMT3 FGD2 FGD3 FGR FMO2 FOLR2 FREM1 GATA5 GIMAP4 GLT1D1 GZMA HBA2 HCLS1
HK3 HLA-DRB1 IGHM IQSEC3 JAML KCNK17 KNDC1 LAPTM5 LCP2 LILRB2 LYVE1 LYZ MAOB MARCO MNDA MPEG1 MROH5 MS4A14 MS4A4A MYO1F NAPSB NCF1B NCF4 NKG7 OXER1
P2RY13 P2RY14 PARVG PLCB2 PNMA8B PRF1 RERG RNASE6 RP11-1094M14.8 SASH3 SH2D3C SLC44A4 SLC5A9 SLCO2B1 SMOC2 SNCAIP STAB1 TIPE2 TLR8 TMC8 TMEM176A TNNI2 TYROBP UBASH3A VSIG4
WIPF3 ZDHHC11B
